voltage-gated chloride channel activity
Aspergillus nidulans FGSC A4, Gene Ontology annotations

Enables the transmembrane transfer of a chloride ion by a voltage-gated channel. A voltage-gated channel is a channel whose open state is dependent on the voltage across the membrane in which it is embedded.

Identifier: GO:0005247
Synonyms: voltage gated chloride channel activity; voltage-dependent chloride channel activity
Parent terms: is a chloride channel activity; is a voltage-gated monoatomic anion channel activity
Aspect: molecular function
Evidence codes: IBA biological aspect of ancestor

Genes annotated directly (3):
- ANIA_02308 (chloride channel protein): enables, IBA
- ANIA_02251 (protein BEST1): enables, IBA
- ANIA_06909 (protein BEST2): enables, IBA
